Organism: Gallus gallus
Source: Gene Ontology annotations
Aspect: biological process
Evidence codes: IBA biological aspect of ancestor; IDA direct assay; IEA electronic annotation; NAS non-traceable author statement

Genes annotated directly (3):
- AVD (avidin): involved in, NAS PMID:16721662
- TF (transferrin (ovotransferrin)): involved in, IBA; IEA
- Q9PRS8: involved in, IDA PMID:18258195

Genes annotated directly: involved in, IBA (10):
A0A8V0XEJ0 A0A8V0XEJ5 H2B-I H2B-VII H2BC35 H2BC38 HIST1H2B5L LOC100859272 P01875 WFDC2

Genes annotated directly: involved in, IEA (4):
A0A8V1A6N8, JCHAIN, MELTF, SXPH

Further genes annotated to more specific terms (1):
- FGB (fibrinogen beta chain)

GO term: antibacterial humoral response
An immune response against bacteria mediated through a body fluid. Examples of this process are the antibacterial humoral responses in Mus musculus and Drosophila melanogaster.
Identifier: GO:0019731
Parent terms: is a antimicrobial humoral response; is a defense response to bacterium
Child terms with annotated genes: induction of bacterial agglutination (1)
